GO term: carboxylic acid metabolic process
Species: Xenopus tropicalis
Database: Gene Ontology annotations
Description: The chemical reactions and pathways involving carboxylic acids, any organic acid containing one or more carboxyl (COOH) groups or anions (COO-).
Identifier: GO:0019752
Synonyms: carboxylic acid metabolism
Parent terms: is a oxoacid metabolic process
Child terms with annotated genes: sulfur amino acid metabolic process (16); N-acetylneuraminate metabolic process (9); arginine metabolic process (9); icosanoid metabolic process (61); aromatic amino acid metabolic process (25); branched-chain amino acid metabolic process (16); arsonoacetate metabolic process (2); L-ascorbic acid metabolic process (2); monocarboxylic acid metabolic process (270); carnosine metabolic process (2); dicarboxylic acid metabolic process (32); carboxylic acid biosynthetic process (128); carboxylic acid catabolic process (138); UDP-glucuronate metabolic process (2); uroporphyrinogen III metabolic process (1); tricarboxylic acid metabolic process (8); branched-chain alpha-keto acid decarboxylation to branched-chain acyl-CoA (1); proteinogenic amino acid metabolic process (99); non-proteinogenic amino acid metabolic process (22)
Aspect: biological process
Further genes annotated only to more specific terms: 421
Evidence codes: IEA electronic annotation

Genes annotated directly: acts upstream of or within, IEA (23):
agxt, csad, nanp, gadl1, ldha, hdc, haao, sgpl1, mdh1, aldh5a1, ddc, pdxdc1, mthfd2, gad2, gad1.2, mdh2, aspg, uevld, ldhb, pycr1, dld, gad1, mthfd2l
